Organism: Homo sapiens
Source: Gene Ontology annotations
Aspect: biological process
Evidence codes: IBA biological aspect of ancestor; IDA direct assay; IEA electronic annotation; ISS sequence or structural similarity

Genes annotated directly (4):
- NUDT19 (nudix hydrolase 19): involved in, ISS; IEA
- NUDT8 (nudix hydrolase 8): involved in, ISS
- MLYCD: involved in, IDA PMID:10417274; IDA PMID:10455107; IDA PMID:15003260; IBA; 1 more
- NUDT7 (nudix hydrolase 7): involved in, ISS; IEA

GO term: malonyl-CoA catabolic process
The chemical reactions and pathways resulting in the breakdown of malonyl-CoA, the S-malonyl derivative of coenzyme A.
Identifier: GO:2001294
Synonyms: malonyl-CoA breakdown; malonyl-CoA catabolism; malonyl-CoA degradation
Parent terms: is a sulfur compound catabolic process; is a purine-containing compound catabolic process; is a nucleoside phosphate catabolic process; is a malonyl-CoA metabolic process
